Transcription factor: TCF20 (transcription factor 20)
Species: Homo sapiens
Database: ChEA3 tissue library, muscle
Content: genes co-expressed with the factor in samples of this tissue

Co-expressed genes (300):
CHD8, PRR14L, CDK12, ZNF609, SPECC1L, POGK, NSD3, DIP2B, BAZ1B, CNOT1, PRKDC, CAND1, BRWD3, AQR, BBX, CKAP5, MSH6, SMARCA5, CHD6, ROBO1, PDS5A, ADNP2, FNDC3A, TASOR, MAGI3,
AMBRA1, MTMR4, PLEKHA8, BTAF1, SIN3A, ANKRD17, SF3B3, AFDN, TRIM33, CBL, SUDS3, MIB1, TPR, KDM5B, UBXN7, ALMS1, SETD5, CAPRIN1, RLIM, REST, ADAR, CHD4, YEATS2, HEATR5B, AFF4,
KDM5A, SP3, TP53BP1, PIK3C2A, SMARCC1, TMPPE, RSF1, PRRC2C, PANK3, ZNF318, FUBP1, RBM12, TOPBP1, PKN2, KDM1A, BOD1L1, DMXL2, RALGAPB, NF1, KHNYN, SF3B1, ZNF324, TRRAP, ZNF286A, PIKFYVE,
NSD1, APAF1, PTPN13, CTNND1, SS18, ASCC3, KDM4A, DYNC1H1, NUFIP2, SLK, GOLGB1, SP1, NFXL1, NONO, PBRM1, GMPS, LRBA, KIDINS220, HNRNPU, ETNK1, ZNF12, CCDC14, CABIN1, ZMYM4, TOP2B,
ARID4B, IGF2BP3, VIRMA, SMARCAD1, ZZZ3, N4BP2, AKT3, SGPL1, ZKSCAN8, HEATR1, POMK, KIAA0753, NOTCH2, TRIP12, FAM169A, CPSF6, RLF, CLTC, KLHL9, MAML3, ZBTB34, ZNF292, CCNT1, PTK2, TTC28,
ARFGEF2, SMCHD1, AKAP10, WDR11, HPS3, UBA6, VPS54, LEMD3, MATR3, SLC39A10, ZSCAN12, WAC, NUP50, DDX17, OTULIN, ZBTB5, ARL5B, TRIM2, CDK13, CBX5, KNTC1, ZKSCAN1, ERC1, MFHAS1, MLLT10,
RNF213, PHIP, CNTRL, ZNF451, SENP1, WDFY3, EIF2S3, BDP1, MASTL, ZBED4, SPTBN1, SART3, BPTF, ABI2, WAPL, RBM12B, ITCH, PUM1, ARID2, PARP8, PHF3, PTBP3, ZNF8-ERVK3-1, DOCK1, MCC,
COPB2, IGF2BP1, SUCO, TMED8, ROCK1, DCAF16, DMTF1, SELENOI, SET, NUP155, MAP3K1, CEP120, YLPM1, NIPBL, SMCR8, KLHL11, DIDO1, CANX, AGO1, KDM4C, IPO9, EXOC2, XPO5, PPP1R12A, KLHL42,
CTNNB1, KIF2A, CTPS2, DHX8, PHF14, SBF2, HNRNPH1, QSER1, LPIN2, THOC2, LHFPL2, INTS2, GPR161, PAXBP1, NSD2, ACACA, SINHCAF, GTF3C4, XPO1, PPP1R10, NCBP3, HIP1, DCDC2B, ZSCAN20, STK4,
RBMS1, DENND4C, SIKE1, TASOR2, ZC3H11A, CEP295, TJP1, RCC2, PHF6, RP11-317B17.4, MTA2, FAM117B, CTBP2, TICRR, LMBR1, ARHGEF11, ETV3, DSG2, RO60, GOLM1, PTPRK, REPS1, SCRN1, OGA, NAV2,
IFT140, ATP11B, MED1, TRPC1, SLC2A13, TANC2, SFPQ, VPS35, DHX15, CDYL, SLC25A39P1, CMTM4, SPIN1, INVS, HACD3, RAPGEF6, AKAP11, CDK14, PPP1R15B, PSEN1, CCSAP, PPP4R3A, WDR48, TNKS, CDC42BPB,
ANKFY1, MEX3C, SPICE1, ARHGAP5, SETDB1, LPGAT1, AGPAT4, CEP170, ZNF746, PRKCI, EIF2AK2, MIS18BP1, LRRC58, SALL2, TP53BP2, ZNF608, WDR27, HIC2, NOTCH2NLA, RBFOX2, PRRC2B, PIP4K2A, KMT2A, AL109923.1, BAZ1A
